Organism: Mus musculus
Source: RegNetwork

Targets (6):
Gmeb2, Gtf2a1, Pax6, Rfxank, Six6, Tbx5

Regulator: Vax2 (ventral anterior homeobox 2)
